microRNA set: regulation of T cell homeostatic proliferation (GO:0046013)
Species: Mus musculus
Database: miEAA, GO Annotations indirect mature

microRNAs (1):
- mmu-miR-210-3p
